# lateral ventricle development

Organism: Homo sapiens
Source: Gene Ontology annotations
Aspect: biological process
Evidence codes: IEA electronic annotation; IEP expression pattern; ISS sequence or structural similarity

The process whose specific outcome is the progression of the lateral ventricles over time, from the formation to the mature structure. The two lateral ventricles are a cavity in each of the cerebral hemispheres derived from the cavity of the embryonic neural tube. They are separated from each other by the septum pellucidum, and each communicates with the third ventricle by the foramen of Monro, through which also the choroid plexuses of the lateral ventricles become continuous with that of the third ventricle.

Genes annotated directly (6):
- AQP1 (aquaporin 1 (Colton blood group)): involved in, IEP PMID:16133142; IEA
- ATP1B2 (ATPase Na+/K+ transporting subunit beta 2): acts upstream of or within, ISS
- CDK6 (cyclin dependent kinase 6): involved in, ISS PMID:21319271
- KDM2B (lysine demethylase 2B): involved in, ISS; IEA
- NUMB (NUMB endocytic adaptor protein): involved in, ISS; IEA
- NUMBL (NUMB like endocytic adaptor protein): involved in, ISS; IEA

Identifier: GO:0021670
Parent terms: is a animal gross anatomical part developmental process; part of telencephalon development; part of ventricular system development
